adaptive immune response (GO:0002250)
Mus musculus, miEAA, GO Annotations indirect mature

microRNAs (48):
mmu-miR-1192 mmu-miR-125a-5p mmu-miR-146a-5p mmu-miR-149-5p mmu-miR-150-5p mmu-miR-17-5p mmu-miR-24-3p mmu-miR-26a-5p mmu-miR-301b-3p mmu-miR-3076-5p mmu-miR-3087-3p mmu-miR-3110-5p mmu-miR-324-3p mmu-miR-329-3p mmu-miR-338-5p mmu-miR-3470a mmu-miR-3470b mmu-miR-3471 mmu-miR-3473d mmu-miR-362-3p mmu-miR-376b-3p mmu-miR-381-3p mmu-miR-466f-3p mmu-miR-466g mmu-miR-466i-3p
mmu-miR-466l-3p mmu-miR-466m-3p mmu-miR-466o-3p mmu-miR-484 mmu-miR-495-3p mmu-miR-511-3p mmu-miR-5125 mmu-miR-5129-5p mmu-miR-532-3p mmu-miR-539-3p mmu-miR-541-5p mmu-miR-669a-5p mmu-miR-669f-3p mmu-miR-669f-5p mmu-miR-669l-5p mmu-miR-669p-5p mmu-miR-674-5p mmu-miR-705 mmu-miR-743a-3p mmu-miR-743b-3p mmu-miR-770-3p mmu-miR-7b-5p mmu-miR-9-5p
